Organism: Mus musculus
Source: Alliance of Genome Resources disease annotations
Evidence codes: IEA electronic annotation

Associated genes (1):
- Traf3ip2 (TRAF3 interacting protein 2): implicated via orthology, IEA based on TRAF3IP2 (Hsa)

Disease: psoriasis 13
A psoriasis that has material basis in variation in the TRAF3IP2 gene on chromosome 6q21.
Identifier: DOID:0111287
Synonyms: psoriasis 13, susceptibility to; Psoriasis Susceptibility 13; PSORS13
Parent terms: is a psoriasis
